GO term: neutrophil apoptotic process
Species: Canis lupus familiaris
Database: Gene Ontology annotations
Description: Any apoptotic process in a neutrophil, any of the immature or mature forms of a granular leukocyte that in its mature form has a nucleus with three to five lobes connected by slender threads of chromatin, and cytoplasm containing fine inconspicuous granules and stainable by neutral dyes.
Identifier: GO:0001781
Synonyms: apoptosis of neutrophils; neutrophil programmed cell death by apoptosis; programmed cell death of neutrophils by apoptosis; programmed cell death, neutrophils
Parent terms: is a inflammatory cell apoptotic process; is a myeloid cell apoptotic process; is a leukocyte apoptotic process; part of neutrophil homeostasis
Aspect: biological process
Evidence codes: IEA electronic annotation

Genes annotated directly (1):
- IL6 (interleukin 6): involved in, IEA
